heart growth
Rattus norvegicus, Gene Ontology annotations

The increase in size or mass of the heart.

Identifier: GO:0060419
Parent terms: is a organ growth; part of heart development
Child terms with annotated genes: growth involved in heart morphogenesis (7); heart capillary growth (1); cardiac muscle tissue growth (50)
Aspect: biological process
Evidence codes: ISO sequence orthology

Genes annotated directly (2):
- Mir208a (microRNA 208a): acts upstream of or within, ISO
- Ttn (titin): acts upstream of or within, ISO

Further genes annotated to more specific terms (54):
- Notch1 (notch receptor 1)
- Ccm2l (CCM2 like scaffold protein)
- Tenm4 (teneurin transmembrane protein 4)
- Adra1b (adrenoceptor alpha 1B)
- Adra1a (adrenoceptor alpha 1A)
- Agtr2 (angiotensin II receptor, type 2)
- Prkar1a (protein kinase cAMP-dependent type I regulatory subunit alpha)
- Ski (Ski proto-oncogene)
- Prkg1 (protein kinase cGMP-dependent 1)
- Mir21 (microRNA 21)
- Abcg2 (ATP binding cassette subfamily G member 2)
- Rxrb (retinoid X receptor beta)
- Mir23b (microRNA 23b)
- Sorbs2 (sorbin and SH3 domain containing 2)
- Dipk2a (divergent protein kinase domain 2A)
- Tgfb2 (transforming growth factor, beta 2)
- Nkx2-5 (NK2 homeobox 5)
- Sirt6 (sirtuin 6)
- Akap13 (A-kinase anchoring protein 13)
- Pdlim5 (PDZ and LIM domain 5)
- Myl2 (myosin light chain 2)
- Mir24-2 (microRNA 24-2)
- Bmp10 (bone morphogenetic protein 10)
- Rxra (retinoid X receptor alpha)
- Mir199a2 (microRNA 199a-2)
- Mir24-1 (microRNA 24-1)
- Tgfbr3 (transforming growth factor beta receptor 3)
- Adprhl1 (ADP-ribosylhydrolase like 1)
- Foxc1 (forkhead box C1)
- Ahr (aryl hydrocarbon receptor)
- Nppb (natriuretic peptide B)
- Map2k4 (mitogen activated protein kinase kinase 4)
- Mir195 (microRNA 195)
- Myocd (myocardin)
- Ang2 (angiogenin, ribonuclease A family, member 2)
- Smad1 (SMAD family member 1)
- Foxc2 (forkhead box C2)
- Gata4 (GATA binding protein 4)
- Camk2d (calcium/calmodulin-dependent protein kinase II delta)
- Csf1r (colony stimulating factor 1 receptor)
- Agt (angiotensinogen)
- Arid2 (AT-rich interaction domain 2)
- Mir23a (microRNA 23a)
- Mir223 (microRNA 223)
- Mir214 (microRNA 214)
- Nppa (natriuretic peptide A)
- S1pr1 (sphingosine-1-phosphate receptor 1)
- Mesp1 (mesoderm posterior bHLH transcription factor 1)
- Heg1 (heart development protein with EGF-like domains 1)
- Abl1 (ABL proto-oncogene 1, non-receptor tyrosine kinase)
- Kras (KRAS proto-oncogene, GTPase)
- Gsk3b (glycogen synthase kinase 3 beta)
- Fes (FES proto-oncogene, tyrosine kinase)
- Meis1 (Meis homeobox 1)
